Organism: Mus musculus
Source: MSigDB 2026.2.Mm, GO biological process

Members (32):
Ago2 Btg2 Cnot1 Cnot2 Cnot3 Cnot4 Cnot6 Cnot6l Cnot7 Cnot9 Cpeb3 Eif4enif1 Mlh1 Noct Pabpc1 Pan2 Pan3 Parn Pde12 Pnldc1 Samd4 Samd4b Tent4a Tent4b Tnrc6a
Tnrc6b Tnrc6c Tob1 Zfp36 Zfp36l1 Zfp36l2 Zfp36l3

Set: GOBP_NUCLEAR_TRANSCRIBED_MRNA_POLY_A_TAIL_SHORTENING
nuclear-transcribed mRNA poly(A) tail shortening
Exact source: GO:0000289
